Organism: Mus musculus
Source: Mouse Genome Informatics, Mammalian Phenotype annotations of single-gene genotypes

Genes whose perturbation gives this phenotype (34):
- Afg3l2 (AFG3-like AAA ATPase 2): Afg3l2<par>/Afg3l2<par> PMID:18337413; Afg3l2<Emv66>/Afg3l2<Emv66> PMID:18337413
- Ar (androgen receptor): Ar<tm4(AR)Dmr>/Y PMID:16981011
- Clp1 (CLP1, cleavage and polyadenylation factor I subunit): Clp1<tm1.1Pngr>/Clp1<tm1.1Pngr> PMID:23474986
- Des (desmin): Des<tm1.1Ccrs>/Des<tm1.1Ccrs> PMID:25394388
- Dhtkd1 (dehydrogenase E1 and transketolase domain containing 1): Dhtkd1<tm1Zgwg>/Dhtkd1<tm1Zgwg> PMID:29661920
- Dmpk (dystrophia myotonica-protein kinase): Dmpk<tm1Rdd>/Dmpk<tm1Rdd> PMID:8673132
- Dnajc11 (DnaJ heat shock protein family (Hsp40) member C11): Dnajc11<spc>/Dnajc11<spc> PMID:25111180
- Dnajc5 (DnaJ heat shock protein family (Hsp40) member C5): Dnajc5<tm1Sud>/Dnajc5<tm1Sud> PMID:15091340
- Dysf (dysferlin): Dysf<im>/Dysf<im> PMID:10508505
- Gaa (glucosidase, alpha, acid): Gaa<tm1Rabn>/Gaa<tm1Rabn> PMID:10838256; Gaa<tm1Vdp>/Gaa<tm1Vdp> PMID:15674828; Gaa<tm2Rabn>/Gaa<tm2Rabn> PMID:10838256; 1 more
- Galc (galactosylceramidase): Galc<twi>/Galc<twi> PMID:7417782
- Gan (giant axonal neuropathy): Gan<tm1Yany>/Gan<tm1Yany> PMID:16565160
- Gas7 (growth arrest specific 7): Gas7<tm1Slch>/Gas7<tm1Slch> PMID:22662195
- Gmppa (GDP-mannose pyrophosphorylase A): Gmppa<tm1d(EUCOMM)Wtsi>/Gmppa<tm1d(EUCOMM)Wtsi> PMID:33755596
- Gnptab (N-acetylglucosamine-1-phosphate transferase, alpha and beta subunits): Gnptab<nym>/Gnptab<nym> PMID:25107912
- Kif1b (kinesin family member 1B): Kif1b<tm1Noh>/Kif1b<+> PMID:11389829
- Lama2 (laminin, alpha 2): Lama2<dy>/Lama2<dy> PMID:16589799; Lama2<dy-6J>/Lama2<dy-6J>
- Lmna (lamin A): Lmna<tm1Gbon>/Lmna<tm1Gbon> PMID:15548545
- Lncpint (long non-protein coding RNA, Trp53 induced transcript): Lncpint<tm1Vlcg>/Lncpint<tm1Vlcg> PMID:25909911
- Mdga2 (MAM domain containing glycosylphosphatidylinositol anchor 2): Mdga2<Tg(Prnp-PFN1*G118V)838Kiaei>/Mdga2<+> PMID:28040732
- Mtm1 (X-linked myotubular myopathy gene 1): Mtm1<tm1.1Jman>/Y PMID:12391329; Mtm1<tm1Itl>/Y PMID:22068590
- Musk (muscle, skeletal, receptor tyrosine kinase): Musk<tm1.2Ics>/Musk<tm1.2Ics> PMID:25810523
- Neb (nebulin): Neb<tm1Slbt>/Neb<tm1Slbt> PMID:16902413
- Psap (prosaposin): Psap<tm1Suz>/Psap<tm1Suz> PMID:8776585
- Rnu2-8: Rnu2-8<nmf291>/Rnu2-8<nmf291>
- Scn8a (sodium channel, voltage-gated, type VIII, alpha): Scn8a<med>/Scn8a<med> PMID:4315332
- Sgcg (sarcoglycan, gamma (dystrophin-associated glycoprotein)): Sgcg<tm1Oza>/Sgcg<tm1Oza> PMID:12609501
- Sod1 (superoxide dismutase 1, soluble): Sod1<m1H>/Sod1<m1H> PMID:25468678
- Tbce (tubulin-specific chaperone E): Tbce<pmn>/Tbce<pmn> PMID:1641039
- Usp14 (ubiquitin specific peptidase 14): Usp14<ax-J>/Usp14<ax-J> PMID:24358326
- Vcp (valosin containing protein): Vcp<tm1Itl>/Vcp<+> PMID:20957154
- Vegfa (vascular endothelial growth factor A): Vegfa<tm2Pec>/Vegfa<tm2Pec> PMID:11381259
- Vps54 (VPS54 GARP complex subunit): Vps54<wr>/Vps54<wr> PMID:20643756
- Zmpste24 (zinc metallopeptidase, STE24): Zmpste24<tm1Sgy>/Zmpste24<tm1Sgy> PMID:12235369

Phenotype: progressive muscle weakness
increasing loss of muscle strength over time
Identifier: MP:0000748
Parent terms: is a muscle weakness
